C1orf131 (Homo sapiens): relations recorded in curated interaction databases

C1orf131 interacts with AIMP2 (BioGRID) [PMID 26472760]; APP (BioGRID) [PMID 21244100, 21832049]; ARGLU1 (IntAct) [PMID 30698747]; CDC73 (IntAct/BioGRID) [PMID 26496610]; CEP164 (IntAct/BioGRID) [PMID 26638075]; DDX18 (BioGRID) [PMID 26472760]; DDX21 (BioGRID) [PMID 26472760]; DUSP23 (IntAct/BioGRID) [PMID 28514442]; EIF2S3 (BioGRID) [PMID 26472760]; EIF3L (BioGRID) [PMID 26472760]; EIF5B (BioGRID) [PMID 26472760]; EMB (BioGRID) [PMID 33961781]; EPRS1 (BioGRID) [PMID 26472760]; EWSR1 (BioGRID) [PMID 24999758]; EXOSC8 (BioGRID) [PMID 34133714]; GEM (IntAct/BioGRID) [PMID 32296183]; H3-3A (BioGRID) [PMID 36089195]; H3-3B (BioGRID) [PMID 36089195]; IARS1 (BioGRID) [PMID 26472760]; ID2 (IntAct/BioGRID) [PMID 28514442]; INPP5K (IntAct/BioGRID) [PMID 28514442]; IQGAP1 (BioGRID) [PMID 26472760]; JUN (IntAct) [PMID 25609649]; KARS1 (BioGRID) [PMID 26472760]; KAT5 (IntAct/BioGRID) [PMID 32296183].
C1orf131 interacts with KRAS (IntAct/BioGRID) [PMID 26496610]; LMNB1 (BioGRID) [PMID 35271311]; LRRC59 (BioGRID) [PMID 26472760]; MYBBP1A (BioGRID) [PMID 26472760]; NAT10 (BioGRID) [PMID 26472760]; PPP2R1A (BioGRID) [PMID 26472760]; PPP2R2A (BioGRID) [PMID 26472760]; PRPF40A (BioGRID) [PMID 26472760]; PRPF8 (BioGRID) [PMID 26472760]; QARS1 (BioGRID) [PMID 26472760]; RARS1 (BioGRID) [PMID 26472760]; RBFOX2 (BioGRID) [PMID 34133714]; RBM33 (BioGRID) [PMID 34133714]; RPL17 (BioGRID) [PMID 26472760]; RPL23A (BioGRID) [PMID 26472760]; RPL31 (BioGRID) [PMID 34079125]; RPS15 (BioGRID) [PMID 26472760]; SLX4 (BioGRID) [PMID 37071664]; SMARCB1 (BioGRID) [PMID 26472760]; SMARCC1 (BioGRID) [PMID 26472760]; SNN (IntAct/BioGRID) [PMID 28514442]; SNRNP200 (BioGRID) [PMID 26472760]; SNRPC (BioGRID) [PMID 35271311]; SREK1IP1 (IntAct/BioGRID) [PMID 28514442]; UTP3 (IntAct/BioGRID) [PMID 32296183].
C1orf131 interacts with ZNF330 (BioGRID) [PMID 34079125]; ZRANB1 (BioGRID) [PMID 35944360].